Resistance to thyroid hormone due to a mutation in thyroid hormone receptor beta ORPHA:566243
Homo sapiens, Enrichr library Orphanet Augmented 2021

Set type: genes associated with a disease
Resource: http://www.orphadata.org/

Genes (101):
DSP, PPIC, CAP2, ATP9A, ARHGEF26, MYH14, PLPP3, PARD3B, CDC42BPA, CYP4X1, MTARC2, SH3D19, UNC13B, DST, CTDSPL, FNBP1L, TACC2, MAOB, EPB41L1, PLSCR4, PLEKHA6, LIFR, EPB41L4B, RASAL2, MAL2,
C11orf52, NFIA, TSC22D1, CPE, TEAD1, NEDD4L, NCKAP1, MYO6, PRKAA2, ATP1B1, PTPN3, KIF13A, MAP7, LGR4, ADCY6, EGFR, LAMB2, TJP1, NFIB, NOS1AP, PTK2, SHANK2, LIMCH1, CTTN, PPARGC1A,
PALMD, ERBB3, KITLG, PBX1, DDAH1, MAGI1, LURAP1L, SLC25A27, SDC4, MTUS1, DOCK1, PTPN21, HSPB8, SELENOP, WASL, PSD3, ARHGEF12, PRICKLE2, PLA2G12A, MPDZ, KIAA1217, HSPA12A, GAREM1, PRRG1, PLCB4,
TOM1L1, CRYAB, SYBU, MAOA, CADPS2, TIMP3, COBL, ARFGEF3, EMP2, YAP1, CYP39A1, THRB, GNG12, ENAH, PPP1R3C, COBLL1, ARHGEF37, SYTL4, PTPRF, TPD52L1, LRATD1, TLCD4, FZD4, SYT7, LAMA3,
AIG1
